Organism: Homo sapiens
Source: ChEA3 tissue library, pancreas
Content: genes co-expressed with the factor in samples of this tissue

Co-expressed genes (300):
INPP5E, NDOR1, ANAPC2, KMT2B, ZNF316, MIGA2, REXO1, HGS, CAPN10, TEPSIN, ZMIZ2, TMEM259, ZDHHC8, DGKQ, ZNF335, ARHGAP39, RHPN1, ATP13A1, LRRC14, PLXNB1, CLCN7, ZNF276, PKD1P6, DENND4B, DDX51,
HDAC10, TNK2, MTA1, LIME1, DHX34, FAAP100, CEP170B, SBNO2, RHOT2, SCRIB, E4F1, TSC2, WDR90, PIDD1, FAM193B, BRAT1, DCAF15, EME2, TRAPPC14, TAF1C, SPPL2B, DUS1L, TRIM11, PPP1R16A, C1orf159,
MROH1, LRSAM1, BRF1, TOP3B, ANO8, POLRMT, CACTIN, HSF1, TUBGCP6, MED15, AC093838.4, ARRDC1, UBALD1, ADAMTS13, KLHL17, PRR12, LMF2, PACS2, CLASRP, MAPK8IP3, MAU2, SIX5, RFX1, TRABD, BICRA,
RP11-274B21.3, TRMT2A, SH2B1, STK11IP, KIFC2, SIN3B, FHIP2B, FBF1, AP5Z1, ZNF707, EDC4, PLXNB2, NEURL4, OGFR, CSNK1G2, ZGPAT, RTEL1-TNFRSF6B, LCAT, GIGYF1, DENND6B, RNF31, FBXL19, ATXN2L, MIER2, PIGQ,
LRRC56, FASTK, SH3GLB2, SBF1, LZTR1, SELENOO, ARFGAP1, ZNF513, SLC12A9, MAP2K7, SIRT7, RHBDF2, ABCC10, INPPL1, CENPT, IDUA, NRBP2, EML3, DOCK6, GLI4, XRCC3, CICP14, WDR81, INTS11, RAB40C,
FHOD1, INTS1, AGAP3, UCKL1, NFKB2, DMWD, TYK2, FCHSD1, VPS9D1, THBS3, ZDHHC11, FBRS, MED24, SCNN1D, PLEKHH3, RFNG, SPATA20, CAPN15, MED25, FZR1, ARHGEF1, ZFTRAF1, ZNF282, CPSF1, BTBD2,
ABHD17A, SLC75A1, SLC26A6, MAP3K11, ANKRD11, DMPK, TAFAZZIN, SYMPK, CTBP1, AGAP4, AGAP6, FBXL6, TCIRG1, KMT5C, RP11-1212A22.1, HEXD, PKD1P1, HDAC7, ZNF579, SF3A2, PPP1R12C, ZNF598, ZNF865, MIB2, TNRC18,
PPIL2, XAB2, NCKAP5L, LPAR2, NPEPL1, STK25, DRC4, ACAP3, FBXO46, ARHGAP27, ANKMY1, SIRT6, PLXNA3, RECQL5, MC1R, GSDMD, SAMD10, PNPLA2, MICALL2, DOT1L, TRAF4, KAT2A, ATG2A, ZNF444, ZBTB48,
AGAP5, STK11, LZTS2, ANKRD13D, AKAP17A, ZNF783, CLK2, ERF, TSNARE1, ATG4B, PILRB, PTPN23, TBC1D10B, WASH2P, ZNF205, MNT, ENGASE, ATAD3B, STK36, TONSL, RABEP2, ZSWIM8, PCED1A, GGA3, SLC8B1,
ZSWIM4, TRMT1, ABCA2, FBXW5, TELO2, NUMBL, NOXA1, USP20, ZACN, SHROOM1, MBD3, SLC26A1, CARD10, CPT1B, PRKD2, PICK1, NBEAL2, PLD2, SPRN, PNKP, TBC1D17, RP4-583P15.15, RP11-384K6.6, MYL5, RP11-927P21.4,
CEP131, ATN1, PDLIM7, ASB6, SCAMP4, ARHGAP33, SPNS1, ZNF517, WDR24, TMEM86B, RABL6, AXIN1, FLYWCH1, FBXL8, GET4, BCAR1, MAN2C1, CCDC9, EHMT1, TRAF2, CIC, SPOUT1, MGRN1, GRK2, TMEM198B,
TECPR1, DVL3, PIEZO1, LRFN4, RRN3P3, SHARPIN, SAP25, RP11-274B21.4, SSH3, D2HGDH, RHBDF1, SGSH, PHRF1, CROCC, GGA1, AP3D1, PFKL, CYBC1, POLM, SLC38A7, P2RY11, CCDC57, MRI1, MAMDC4, SLC12A4

Transcription factor: SNAPC4 (small nuclear RNA activating complex polypeptide 4)
